Organism: Gallus gallus
Source: miRDB v6.0
Method: targets predicted by MirTarget, scored from 50 to 100; a score above 80 is most likely real

Predicted targets, score 80 to 90 (32):
- SHISA1 (shisa like 1)
- NUDT9 (nudix hydrolase 9)
- BGN (biglycan)
- NEUROG1 (neurogenin 1)
- CACNA1D (calcium voltage-gated channel subunit alpha1 D)
- VDAC2 (voltage dependent anion channel 2)
- LRRC27 (leucine rich repeat containing 27)
- RNF5 (ring finger protein 5)
- SLC10A7 (solute carrier family 10 member 7)
- MKX (mohawk homeobox)
- ZNF326 (zinc finger protein 326)
- CSMD1 (CUB and Sushi multiple domains 1)
- GPR180 (G protein-coupled receptor 180)
- SOCS2 (suppressor of cytokine signaling 2)
- WDCP (WD repeat and coiled coil containing)
- IL33R (interleukin 33 receptor)
- SELENON (selenoprotein N)
- QTRT2 (queuine tRNA-ribosyltransferase accessory subunit 2)
- DHX15 (DEAH-box helicase 15)
- PRUNE2 (prune homolog 2)
- CHCHD3 (coiled-coil-helix-coiled-coil-helix domain containing 3)
- ZDHHC3 (zinc finger DHHC-type containing 3)
- CHST8 (carbohydrate sulfotransferase 8)
- RCN2 (reticulocalbin 2)
- TBC1D13 (TBC1 domain family member 13)
- ITGB8 (integrin subunit beta 8)
- MTRF1 (mitochondrial translation release factor 1)
- YPEL5 (yippee like 5)
- YWHAZ (tyrosine 3-monooxygenase/tryptophan 5-monooxygenase activation protein zeta)
- TLN2 (talin 2)
- MAPK10 (mitogen-activated protein kinase 10)
- RAF1 (Raf-1 proto-oncogene, serine/threonine kinase)

Predicted targets, score 90 to 100 (15):
- CD164 (CD164 molecule)
- DCP1A (decapping mRNA 1A)
- ETNK1 (ethanolamine kinase 1)
- FGF6 (fibroblast growth factor 6)
- FREM2 (FRAS1 related extracellular matrix protein 2)
- KITLG (KIT ligand)
- MALSU1 (mitochondrial assembly of ribosomal large subunit 1)
- MFSD8 (major facilitator superfamily domain containing 8)
- NIM1K (NIM1 serine/threonine protein kinase)
- PCK1 (phosphoenolpyruvate carboxykinase 1)
- PER2 (period circadian clock 2)
- PHF20L1 (PHD finger protein 20 like 1)
- PIK3R1 (phosphoinositide-3-kinase regulatory subunit 1)
- SLC45A4 (solute carrier family 45 member 4)
- TPBG (trophoblast glycoprotein)

Transcript models since retired from RefSeq, score 80 or more (46):
XM_001232100, XM_004938345, XM_004938663, XM_004938664, XM_004940500, XM_004940501, XM_004940502, XM_004940505, XM_004940506, XM_004940510, XM_004942402, XM_004942404, XM_004942406, XM_004942407, XM_015272675, XM_015274682, XM_015275285, XM_015276182, XM_015276183, XM_015276510, XM_015276791, XM_015276802, XM_015276804, XM_015276805, XM_015276807,
XM_015276808, XM_015281666, XM_015283741, XM_015283742, XM_015284560, XM_015284937, XM_015284938, XM_015284939, XM_015284940, XM_015284941, XM_015284942, XM_015289185, XM_015289190, XM_015289192, XM_015289199, XM_015291493, XM_015291494, XM_015292256, XM_417326, XM_421732, XM_421849

microRNA: gga-miR-202-3p
